abnormal brachial lymph node morphology
Mus musculus (genes given as human orthologs), Harmonizome dataset MPO Gene-Phenotype Associations

any structural anomaly of the lymph nodes located along the brachial vein that receive drainage from most of the free upper limb and send efferent vessels to the central axillary lymph nodes (Mammalian Phenotype Ontology, MP_0005231)

Link: http://www.informatics.jax.org/searches/Phat.cgi?id=MP:0005231
Set type: phenotype
Association: gene-phenotype associations from phenotyping studies of knockout mice
Measurement: association by various assays depending on phenotype

Genes (8):
NFKB2 CTNNB1 LTB CXCR5 LTA TNF PRKCH CXCL13
